Organism: Homo sapiens
Source: Probes & Drugs

Targets (7):
- IMPA1 (inositol monophosphatase 1): biochemical pActivity 4.55
- TSHR (thyroid stimulating hormone receptor): biochemical pActivity 4.9
- ALDH1A1 (aldehyde dehydrogenase 1 family member A1): biochemical pActivity 5.0
- PTPN11 (protein tyrosine phosphatase non-receptor type 11): biochemical pActivity 5.35
- FFP: biochemical pActivity 4.8
- MAPT (microtubule associated protein tau): biochemical pActivity 4.55
- HPGD (15-hydroxyprostaglandin dehydrogenase): biochemical pActivity 4.85

Compound: RHI002-Me
